Organism: Caenorhabditis elegans
Source: Gene Ontology annotations
Aspect: molecular function
Evidence codes: IBA biological aspect of ancestor; IDA direct assay

Genes annotated directly (2):
- tax-2 (Cyclic nucleotide-binding domain-containing protein): contributes to, IDA PMID:10064800
- tax-4 (Cyclic nucleotide-gated channel): enables, IDA PMID:10064800; IDA PMID:8893027; IBA

Genes annotated directly: enables, IBA (4):
- che-6 (Cyclic nucleotide-binding domain-containing protein)
- cng-1 (Cyclic nucleotide-binding domain-containing protein)
- cng-2 (Cyclic nucleotide-binding domain-containing protein)
- cng-3 (Cyclic nucleotide-binding domain-containing protein)

GO term: intracellularly cGMP-activated cation channel activity
Enables the transmembrane transfer of a cation by a channel that opens when intracellular cGMP has been bound by the channel complex or one of its constituent parts.
Identifier: GO:0005223
Synonyms: intracellular cGMP activated cation channel activity; intracellular cGMP-activated cation channel activity
Parent terms: is a intracellularly cyclic nucleotide-activated monoatomic cation channel activity
